muscle cell of A1-7 lateral transverse muscle 1
Drosophila melanogaster, FlyBase phenotype annotations (phenotypic class, or the anatomical structure affected)

Any muscle cell (FBbt:00005074) that is part of some A1-7 lateral transverse muscle 1 (FBbt:00058453).

Identifier: FBbt:00000627
Synonyms: A1-7 LT1 cell; A1-7 pet1 cell; muscle cell of A1-7 pleural external transverse 1
Parent terms: is a A1-7 lateral transverse muscle cell; is a muscle cell of lateral transverse muscle 1; part of A1-7 lateral transverse muscle 1
Child terms with annotated genes: muscle cell of abdominal 1 lateral transverse muscle 1 (3); muscle cell of abdominal 2 lateral transverse muscle 1 (4); muscle cell of abdominal 3 lateral transverse muscle 1 (4); muscle cell of abdominal 4 lateral transverse muscle 1 (4); muscle cell of abdominal 5 lateral transverse muscle 1 (4); muscle cell of abdominal 6 lateral transverse muscle 1 (4); muscle cell of abdominal 7 lateral transverse muscle 1 (4)

Genes whose perturbation gives this phenotype (2):
- drl (derailed): drl<R343> PMID:11150355
- cdm (cadmus): cdm<BG02608> PMID:14602676

Further genes annotated to more specific terms (3):
insc Dr ap
